# GOBP_REGULATION_OF_MITOCHONDRIAL_TRANSCRIPTION

Organism: Homo sapiens
Source: MSigDB 2026.2.Hs, GO biological process

regulation of mitochondrial transcription

Members (8):
- KANSL1 (KAT8 regulatory NSL complex subunit 1)
- KANSL3 (KAT8 regulatory NSL complex subunit 3)
- KAT8 (lysine acetyltransferase 8)
- METTL4 (methyltransferase 4, N6-adenosine)
- MTERF3 (mitochondrial transcription termination factor 3)
- MTRES1 (mitochondrial transcription rescue factor 1)
- PRKAA1 (protein kinase AMP-activated catalytic subunit alpha 1)
- TEFM (transcription elongation factor, mitochondrial)

Exact source: GO:1903108
